# DNA-dependent protein kinase complex (GO:0070418)

Organism: Mus musculus
Source: miEAA, GO Annotations indirect mature

microRNAs (12):
- mmu-miR-5125
- mmu-miR-20a-5p
- mmu-miR-351-5p
- mmu-miR-223-3p
- mmu-miR-324-3p
- mmu-miR-3110-5p
- mmu-miR-342-3p
- mmu-miR-125a-5p
- mmu-miR-124-3p
- mmu-miR-377-3p
- mmu-miR-136-5p
- mmu-miR-346-5p
